Organism: Homo sapiens
Source: Rat Genome Database disease ontology annotations
Evidence codes: IAGP association of genotype and phenotype

Genes annotated directly (1):
- NEK9 (NIMA related kinase 9): IAGP from OMIM

Disease: Nevus Comedonicus
A rare type of epidermal nevus with predilection for the face and neck area. NC is characterized by dilated, plugged follicular ostia containing lamellar keratinaceous material and grouped in a honeycomb pattern. Histologically, the lesions are large, grouped, dilated follicular ostia devoid of hair shafts but filled with keratin layers. (OMIM)
Identifier: DOID:9009038
Synonyms: NC; NEVUS COMEDONICUS SYNDROME
Parent terms: is a epidermal nevus; is a Nevus
